Organism: Mus musculus
Source: Enrichr library Allen Brain Atlas
Set type: genes expressed above or below the brain average in a brain structure
Resource: http://www.brain-map.org/

Up-regulated or higher (301):
Aadac, Actn1, Adam12, Adamts18, Adcy5, Adora2a, Akap1, Alcam, Aldh1b1, Alppl2, Anxa9, Apex2, Arhgap10, Arl6, Arpc1a, Arx, ATP5J2-PTCD1, Bbs10, Bcl11b, Bhlhb9, Bpifa1, C11ORF96, C14ORF80, C17ORF58, C1qtnf3,
C20ORF195, C2cd2l, C2ORF44, Ca11, Ca12, Cacna2d3, Carhsp1, Cartpt, Cbr3, Ccdc146, Ccnd2, Cd4, Cdc42ep3, Cdhr3, Cebpe, Chad, Chmp1b, Chn2, Chrm4, Chrna2, Cinp, Clip4, Cln3, Col2a1, Col6a1,
Cpne5, Cpsf3, Crabp1, Crisp2, Cryba4, Crybg3, Crym, Cxadr, Cxcr4, Cyp26a1, CYP3A7, Cyria, Dcx, Ddx5, Depdc7, Dgat2, Dgkb, Dlx6, Dock10, Dpp4, Dpy19l3, Drd1, Drd2, Drd3, Dzip1l,
Ebf4, Ecel1, Efhc2, Eno4, Erlin1, Ets2, Fig4, Filip1, Flrt3, Foxm1, Gabrg3, Gad1, Gad2, Galnt13, Glt6d1, Gnal, Gnb4, Gng7, Gpank1, Gpbp1l1, Gpr149, Gpr6, Gpr83, Gpr88, Gprin3,
Grm3, Grm7, Gucy1a1, Hacl1, Hoxa10, Hscb, Htr1b, Hyal2, Il17b, Inf2, Isl1, Isyna1, Itgb1bp1, Ivns1abp, Kazn, Kcna4, Kcna5, Kcnab1, Kcnip2, Kcnj2, Kcnk2, Kcnq5, Kdm3a, KIAA1211L, KIAA1462,
Kiss1r, Klhl10, Klhl7, Kprp, Krt15, Lhx6, Lhx9, Lingo3, Lipt1, LOC646862, Lpl, Lrrc63, Lrrn3, Lypd1, Man1a, Map2k1, Mchr1, Mcm4, Meis2, MGC50722, Mmp7, Mn1, Nab1, Neto1, Nhej1,
Nlrc5, Nlrp9b, Npas2, Nr2c1, Nrg2, Nt5dc1, Ntn1, Ntrk1, Nts, Nup93, Nupr1, Oprk1, OR1I1, Or5a1, Orc5, Osbpl8, Otof, P2ry10, Pard3, Pcdh8, Pcdhga10, Pcdhga9, Pde10a, Pde4b, Pde7b,
Pdgfc, Pdyn, Peg10, Peli1, Penk, Phactr1, Phka1, Phlda1, Pik3cg, Pitpnm2, Pla2g3, Plekha5, Pnma2, Pold1, Pou3f4, Ppp1r1b, Ppp1r2, Ppp1r9a, Pptc7, Prc1, Prkar2b, Prkch, Ptges, Ptpn5, Pttg1ip,
Pwp1, Rab40b, Rap2b, Rarb, Rasd2, Rasgrp2, Rcvrn, Rem2, Rgs2, Rgs20, Rgs9, Rgs9bp, Ric8b, Ripk3, Rnasel, Robo1, Rps6ka2, Rps6ka4, Rps6ka5, Rragd, Rrm2, Rtl3, S100pbp, Scara5, Scmh1,
Sema5b, Serpina9, Serpinb2, Serpine2, Sertad4, Sesn3, Sgcz, Sh2d5, Shkbp1, Sigirr, Slc17a8, Slc26a3, Slc5a11, Smad4, Smg5, Smpd3, Smtn, Sntg2, Snx25, Sowaha, Sox4, Sox8, Spag11b, Spata13, Spock3,
Spry2, Srsf7, Ssbp4, Stard5, Stk26, Strn, Styxl2, Svbp, Syde2, Sytl5, Tac1, Tacr1, Tbc1d10c, Tbc1d16, Tbc1d8, Tbx2, Tbxa2r, Tcerg1l, Tesc, Tex22, Tfap2e, Tiam2, Tifa, Tmem131l, Tmem88,
Tmod1, Tmtc2, Tmtc4, Tomm70a, Top2a, Tox4, Traip, Trat1, Trerf1, Trhr, Ttll10, Unc79, Upb1, Usp50, Utrn, Vav1, Wfdc9, Wfs1, Wnt16, Wnt2, Xpc, Zbtb2, Zbtb20, Zcrb1, ZNF595,
Zswim6

Down-regulated or lower (300):
Ranbp3, Lman2, Slc16a6, Yif1b, Abca5, Hgsnat, Dhx29, Emb, Atmin, Cisd3, Smg6, Glb1, Ralgapa1, Nsrp1, Ghsr, Kif3c, Prr5l, Hecw1, Tspan12, Prss56, Dpysl4, Gigyf2, Krt73, Srpra, Aard,
Rpa1, Zbtb4, Tbata, Cda, Zfp639, Mrm1, Srp19, Eif3f, C6ORF106, Grsf1, Ctif, Uba3, Zfp512, Kif13b, Mob4, Vdr, Cbx8, Pirt, Hsh2d, Atp4a, Gal3st4, Csnk1d, Inpp5e, Ei24, Mmaa,
Plcb4, Sh2b2, Stoml2, A1bg, Mastl, Crybb2, Sack1h, Ppard, Scamp1, Allc, ZNF665, Sec24b, Glrx5, Sncg, Hdac1, Naxe, Cars1, Tulp4, Rab11fip5, Ercc3, Kcnn1, Tcp11l1, Ubxn11, Pla2g7, Apba1,
Psmb3, Tle6, Gbf1, Gale, Suds3, Snrnp25, Mrps34, Dexi, Grk2, Gas6, Usp8, Pi4k2a, Ggps1, Carmil2, Aldh7a1, Cibar1, Rhobtb1, Dipk1b, Ephb2, Gpn1, Rusc2, Ttll7, Yeats2, KIAA1407, Vps13a,
Rnd3, Lamp1, Stard10, Hmbox1, Bdh2, Ddx59, Nrn1, Plcxd2, Atp9b, Hdac9, Fntb, Vamp1, Mrrf, Slc22a8, Tns2, Drg2, Chchd7, SERPINA3, Nckipsd, Ankrd35, Flnb, Fbxo27, Ttc33, Chst8, EIF2S3,
Lingo2, Aifm3, G6pc3, Dok4, Znhit6, Ldhd, Dhx37, Tbc1d1, Rbm8a, Dars1, Spg11, Rac3, Dync2i1, Vgll4, Styk1, Zzef1, Katnb1, Gpr84, Fastkd1, Atp8a2, Mrps2, Sstr5, Gpaa1, Ppfibp2, Pnpla3,
Ltbp3, Abcb8, Cpeb1, Mthfsd, Samm50, Inhbb, Ypel4, Ubap1, Tsc22d4, Nudt5, Tmem216, Agap3, Traf2, Sri, Pparg, Cstb, Fgf13, Fbxo16, Nfic, Tmem150c, Cxcl3, Anks1, Maea, M6pr, Adipor2,
Slc27a3, Ak8, Frmpd1, Ide, Has3, Gnas, Dock9, Clk3, KIAA1522, Gtpbp8, Ubxn4, Ap1g2, Pakap, Htra2, Lrrcc1, Golt1a, Rab10, Gas2, Htr2b, C7ORF55, Zfp609, Paqr7, Rnf217, Mrpl47, Rbfa,
Odf2, Tbc1d25, Mapkapk2, Asah2, Nat9, Zkscan6, Tomm22, Bend6, Eif2b3, Tdrd9, Gns, Pdgfa, Fstl3, Soat2, Adprhl1, Eif4b, Atp1a4, Atp13a2, Zfp128, Ankrd16, Wdr89, Fam149a, Abcc2, Lepr, Cdr2,
Mapk13, Ubxn8, Stk39, Foxr2, Tns1, Exog, Pklr, Prkca, Cript, Fzd9, Edem3, Optn, Ddx56, Il6st, Tnfrsf1a, Polrmt, Polr2a, Rxylt1, Poglut1, St3gal6, Dapk3, Kifc3, Yipf2, Cttn, Cfap52,
Lig3, Klc2, Pars2, Hes2, Arl6ip4, Lsamp, Polr1c, Rtp4, Cdh22, Zmat3, Mast1, Glrx3, Scel, Nox3, Snap91, Clgn, Lax1, Cnot2, Zcchc2, Tdp2, Met, Shox2, Pgs1, Far2, Gon4l,
Ap3m1, Sgpp2, Rab38, Tsen2, Wrap53, Nsdhl, Xpo4, Crygc, Clasp1, Uncx, C2cd2, Cep350, Rora, C10ORF88, Pycr3, Armc3, Ascc3, Polr3k, Ina, Tgif1, Eml4, Aoc2, Acaca, Arap1, Mbd1

Set: paraseptal subpallium
